# fatty acid alpha-oxidation

Organism: Rattus norvegicus
Source: Gene Ontology annotations
Aspect: biological process
Evidence codes: IBA biological aspect of ancestor; IDA direct assay; IEA electronic annotation; ISO sequence orthology

A metabolic pathway by which 3-methyl branched fatty acids are degraded. These compounds are not degraded by the normal peroxisomal beta-oxidation pathway, because the 3-methyl blocks the dehydrogenation of the hydroxyl group by hydroxyacyl-CoA dehydrogenase. The 3-methyl branched fatty acid is converted in several steps to pristenic acid, which can then feed into the beta-oxidative pathway.

Genes annotated directly (6):
- Hacl2 (2-hydroxyacyl-CoA lyase 2): involved in, IEA; ISO
- Phyh (phytanoyl-CoA 2-hydroxylase): acts upstream of or within, ISO | involved in, IDA PMID:10588950; IEA; IBA; ISO
- Pex13 (peroxisomal biogenesis factor 13): acts upstream of or within, ISO
- Hao1 (hydroxyacid oxidase 1): involved in, IEA; ISO
- Slc27a2 (solute carrier family 27 member 2): involved in, ISO
- Hacl1 (2-hydroxyacyl-CoA lyase 1): involved in, IDA PMID:10468558; IBA; IEA; ISO

Identifier: GO:0001561
Parent terms: is a fatty acid catabolic process; is a fatty acid oxidation
